Pt-K1_cell
Homo sapiens, Enrichr library Jensen TISSUES

Set type: genes or proteins expressed in a tissue or cell type
Resource: http://tissues.jensenlab.org/

Genes (13):
CAMKMT, AURKB, CDC20, GOLGA3, RARRES1, MAP3K10, UBTF, INCENP, CLASRP, SFTA3, COPB1, CENPE, KIF2A
